# embryonal carcinoma

Organism: Caenorhabditis elegans
Source: Alliance of Genome Resources disease annotations
Evidence codes: IEA electronic annotation

An embryonal cancer that is a type of germ cell tumour that is located in the ovaries or located in the testes.

Associated genes (4):
- chk-2 (Serine/threonine-protein kinase chk-2): marker via orthology, IEA based on CHEK2 (Hsa)
- chkr-2 (non-specific serine/threonine protein kinase): marker via orthology, IEA based on CHEK2 (Hsa)
- cya-1 (G2/mitotic-specific cyclin-A1): marker via orthology, IEA based on CCNA2 (Hsa)
- egl-17 (uncharacterized protein): marker via orthology, IEA based on FGF8 (Hsa)

Further genes annotated to more specific terms (2):
C53B4.3, dcr-1

Identifier: DOID:3308
Synonyms: embryonal carcinomas; primary extragonadal embryonal carcinoma
Parent terms: is a carcinoma; is a embryonal cancer
Child terms with annotated genes: embryonal rhabdomyosarcoma (2)
